# Odontochondrodysplasia 2 with Hearing Loss and Diabetes

Organism: Rattus norvegicus
Source: Rat Genome Database disease ontology annotations
Evidence codes: ISO sequence orthology

Genes annotated directly (1):
- Mia3 (MIA SH3 domain ER export factor 3): ISO from OMIM; ISO from ClinVar PMID:25741868

Identifier: DOID:9002545
Synonyms: ODCD2
Parent terms: is a Odontochondrodysplasia; is a Hearing Loss; is a diabetes mellitus
